Organism: Sus scrofa
Source: Gene Ontology annotations
Aspect: biological process
Evidence codes: IEA electronic annotation

Genes annotated directly (2):
- BCAT1: involved in, IEA
- BCAT2: involved in, IEA

Further genes annotated to more specific terms (17):
HIBADH, PPM1K, MCCC2, ALDH6A1, HSD17B10, SLC25A44, HIBCH, DLD, HMGCL, DBT, ACAT1, HMGCLL1, IVD, BCKDHB, AUH, BCKDHA, ECHS1

GO term: branched-chain amino acid metabolic process
The chemical reactions and pathways involving amino acids containing a branched carbon skeleton, comprising isoleucine, leucine and valine.
Identifier: GO:0009081
Synonyms: branched chain family amino acid metabolism
Parent terms: is a amino acid metabolic process; is a carboxylic acid metabolic process
Child terms with annotated genes: L-leucine metabolic process (7); branched-chain amino acid catabolic process (19)
